Gene group: Ch-nh2 group oxidoreductases (OXRCHNH2)
Species: Drosophila melanogaster
Database: FlyBase gene groups
Identifier: FBgg0000996
Parent terms: subgroup of Oxidoreductases (OXR)
Child terms with annotated genes: Ch-nh2 oxidoreductases, oxygen as acceptor (OXRCHNH2O) (8); Ch-nh2 oxidoreductases, disulfide as acceptor (OXRCHNH2D) (1); Ch-nh2 oxidoreductases, nad or nadp as acceptor (OXRCHNH2NAD) (3)

Ch-nh2 oxidoreductases, oxygen as acceptor (OXRCHNH2O) (8):
CG31473 Daao1 Loxl2 shps Daao2 CG15343 sgll Loxl1

Ch-nh2 oxidoreductases, disulfide as acceptor (OXRCHNH2D) (1):
CG3999

Ch-nh2 oxidoreductases, nad or nadp as acceptor (OXRCHNH2NAD) (3):
bb8, CG9674, Gdh
